Organism: Homo sapiens
Source: Human Phenotype Ontology gene annotations

Genes with this phenotype in their diseases (5):
- DNASE1L3 (deoxyribonuclease 1L3): Hypocomplementemic urticarial vasculitis (ORPHA:36412, frequent)
- MBTPS2 (membrane bound transcription factor peptidase, site 2): Ichthyosis follicularis-alopecia-photophobia syndrome (ORPHA:2273, occasional)
- NLRP3 (NLR family pyrin domain containing 3): Muckle-Wells syndrome (ORPHA:575, very frequent)
- PSMB8 (proteasome 20S subunit beta 8): proteasome-associated autoinflammatory syndrome 1 (OMIM:256040, 4/9)
- SLC29A3 (solute carrier family 29 member 3): H syndrome (OMIM:602782, 8/14)

Phenotype: Episcleritis
Inflammation of the episclera, a thin layer of tissue covering the white part (sclera) of the eye.
Identifier: HP:0100534
Synonyms: Inflammation of the thin layer on top of the white part of eye
Parent terms: is a Abnormal sclera morphology; is a Inflammatory abnormality of the eye
